Organism: Homo sapiens
Source: Enrichr library PFOCR Pathways 2023
Set type: genes read from a pathway figure of a published paper
Resource: https://pfocr.wikipathways.org/

Genes (9):
- BAX (BCL2 associated X, apoptosis regulator)
- BCL2 (BCL2 apoptosis regulator)
- BID (BH3 interacting domain death agonist)
- CAD (carbamoyl-phosphate synthetase 2, aspartate transcarbamylase, and dihydroorotase)
- CYLD (CYLD lysine 63 deubiquitinase)
- FADD (Fas associated via death domain)
- MLKL (mixed lineage kinase domain like pseudokinase)
- TRADD (TNFRSF1A associated via death domain)
- TRAF2 (TNF receptor associated factor 2)

Gene list: PMC5572386 F2
Study: PMC5572386
